# transcription factor TFIIH holo complex

Organism: Homo sapiens
Source: Harmonizome dataset GO Cellular Component Annotations 2023
Set type: cellular component
Association: gene-cellular component associations from curated gene annotations
Measurement: association by literature curation

A complex that is capable of kinase activity directed towards the C-terminal Domain (CTD) of the largest subunit of RNA polymerase II and is essential for initiation at RNA polymerase II promoters in vitro. It is composed of the core TFIIH complex and the TFIIK complex. (Gene Ontology, GO_0005675)

Genes (12):
CCNH, CDK7, ERCC2, ERCC3, GTF2H1, GTF2H2, GTF2H2C, GTF2H3, GTF2H4, GTF2H5, MMS19, MNAT1

Link: http://amigo.geneontology.org/amigo/term/GO:0005675
